Gene list: channel activity (GO:0015267)
Species: Caenorhabditis elegans
Database: WormEnrichr library GO Molecular Function GeneRIF
Set type: genes linked to the term through PubMed papers that mention both

Genes (17):
slo-2, unc-7, unc-8, kin-1, dop-3, ocr-4, lgc-46, shn-1, grk-2, clc-1, crh-1, pkc-2, nca-2, egl-19, inx-6, dop-2, twk-7
